KBTBD4
Homo sapiens, Enrichr library BioPlex 2017

Set type: proteins that physically interact with the named protein or belong to its complex
Resource: http://bioplex.hms.harvard.edu/

Genes (14):
KPNA6, PEX6, PI4K2B, DDX11, CACUL1, HSPA8, NUDCD3, CUL3, SIMC1, MPG, TCP1, KPNA5, LZTR1, CCT2
